Organism: Macaca mulatta
Source: Gene Ontology annotations
Aspect: molecular function
Evidence codes: IBA biological aspect of ancestor; IEA electronic annotation

Genes annotated directly (2):
- PRDM12 (PR/SET domain 12): enables, IBA; IEA
- RESF1 (retroelement silencing factor 1): enables, IBA

Genes annotated directly: enables, IEA (10):
PRDM4, NOP56, ZNF335, PAXBP1, CTNNB1, PHF1, PRDM14, PRDM1, LCOR, HSP90AB1

GO term: histone methyltransferase binding
Binding to a histone methyltransferase enzyme.
Identifier: GO:1990226
Parent terms: is a enzyme binding
